Organism: Caenorhabditis elegans
Source: WormEnrichr library Coexpression Predicted GO Cellular Component 2018
Set type: genes predicted for the term from their co-expression with genes already linked to it

Genes (51):
cye-1, mcm-2, htz-1, plk-1, cdl-1, icp-1, spdl-1, brc-1, rha-1, gld-1, cdc-48.1, gld-4, capg-1, scc-3, cdt-2, rsa-2, cyk-4, top-2, ced-9, cdt-1, dog-1, sup-17, tam-1, ulp-2, wdr-5.3,
szy-20, tpxl-1, hda-1, unc-59, dscc-1, npp-9, pig-1, ntl-9, pqn-59, ced-3, scc-1, ced-4, rnp-8, lin-54, pola-1, cdk-2, hrpr-1, ani-1, isw-1, cya-1, mex-1, chk-1, hcp-1, hrpa-1, ifet-1,
wee-1.3

Gene set: cytoplasmic stress granule (GO:0010494)
